Gene list: positive regulation of transcription from rna polymerase i promoter
Species: Homo sapiens
Database: Harmonizome dataset GO Biological Process Annotations
Description: Any process that activates or increases the frequency, rate or extent of transcription from an RNA polymerase I promoter. (Gene Ontology, GO_0045943)
Link: http://amigo.geneontology.org/amigo/term/GO:0045943
Set type: biological process
Association: gene-biological process associations from curated gene annotations
Measurement: association by literature curation

Genes (12):
- ERBB2 (erb-b2 receptor tyrosine kinase 2)
- UBTF (upstream binding transcription factor)
- UTP15 (UTP15 small subunit processome component)
- PPP1R15A (protein phosphatase 1 regulatory subunit 15A)
- DHX33 (DEAH-box helicase 33)
- NOL11 (nucleolar protein 11)
- RASL11A (RAS like family 11 member A)
- NUCLEOLIN (nucleolin multifunctional protein)
- PHF8 (PHD finger protein 8)
- ATF4 (activating transcription factor 4)
- HEATR1 (HEAT repeat containing 1)
- EIF2AK3 (eukaryotic translation initiation factor 2 alpha kinase 3)
